microRNA set: CREB1
Species: Homo sapiens
Database: miEAA, miRTarBase mature

microRNAs (105):
hsa-miR-4731-5p, hsa-miR-20a-5p, hsa-miR-1914-3p, hsa-miR-520c-3p, hsa-miR-4643, hsa-miR-520e-3p, hsa-miR-33b-5p, hsa-miR-4252, hsa-miR-1185-2-3p, hsa-miR-150-5p, hsa-miR-5194, hsa-miR-5089-5p, hsa-miR-34b-3p, hsa-miR-466, hsa-miR-4760-5p, hsa-miR-520a-3p, hsa-miR-3145-5p, hsa-miR-519d-3p, hsa-miR-664b-3p, hsa-miR-1185-1-3p, hsa-miR-363-3p, hsa-miR-181b-5p, hsa-miR-519d-5p, hsa-miR-5589-5p, hsa-miR-579-3p,
hsa-miR-34b-5p, hsa-miR-1277-5p, hsa-miR-4789-3p, hsa-miR-6868-3p, hsa-miR-656-3p, hsa-miR-520h, hsa-miR-567, hsa-miR-302c-3p, hsa-miR-513a-3p, hsa-miR-302e, hsa-miR-1183, hsa-miR-520d-3p, hsa-miR-5011-5p, hsa-miR-182-5p, hsa-miR-302d-3p, hsa-miR-122-5p, hsa-miR-1224-5p, hsa-miR-302a-3p, hsa-miR-526b-3p, hsa-miR-1224-3p, hsa-miR-381-3p, hsa-miR-548e-5p, hsa-miR-6734-5p, hsa-miR-203a-3p, hsa-miR-373-3p,
hsa-miR-1226-5p, hsa-miR-664a-3p, hsa-miR-6807-5p, hsa-miR-423-5p, hsa-let-7b-3p, hsa-miR-6504-3p, hsa-miR-204-5p, hsa-miR-526b-5p, hsa-miR-5696, hsa-miR-190a-3p, hsa-let-7f-2-3p, hsa-miR-4666a-3p, hsa-miR-297, hsa-miR-93-5p, hsa-miR-106b-5p, hsa-miR-578, hsa-miR-4789-5p, hsa-miR-6834-5p, hsa-miR-17-5p, hsa-miR-27b-3p, hsa-miR-103a-3p, hsa-miR-520b-3p, hsa-miR-9-5p, hsa-miR-376a-5p, hsa-miR-106a-5p,
hsa-miR-4735-5p, hsa-miR-8061, hsa-miR-7151-3p, hsa-miR-19b-3p, hsa-miR-98-3p, hsa-miR-300, hsa-miR-302b-3p, hsa-miR-4263, hsa-miR-3606-3p, hsa-miR-433-3p, hsa-miR-20b-5p, hsa-miR-513c-3p, hsa-let-7f-1-3p, hsa-miR-200b-3p, hsa-miR-619-5p, hsa-miR-4760-3p, hsa-let-7a-3p, hsa-miR-520g-3p, hsa-miR-6738-5p, hsa-miR-372-3p, hsa-miR-3924, hsa-miR-6506-5p, hsa-miR-205-5p, hsa-miR-582-5p, hsa-miR-4438,
hsa-miR-576-5p, hsa-miR-10b-5p, hsa-miR-512-3p, hsa-miR-3184-5p, hsa-miR-6835-3p
